# Proximal amyotrophy

Organism: Homo sapiens
Source: Human Phenotype Ontology gene annotations

Amyotrophy (muscular atrophy) affecting the proximal musculature.

Genes with this phenotype in their diseases (42):
- ARMC5 (armadillo repeat containing 5): Cushing syndrome due to bilateral macronodular adrenocortical disease (ORPHA:189427, frequent)
- ATRX (ATRX chromatin remodeler): Cushing disease (ORPHA:96253, frequent)
- BRAF (B-Raf proto-oncogene, serine/threonine kinase): Cushing disease (ORPHA:96253, frequent)
- CAPN3 (calpain 3): muscular dystrophy, limb-girdle, autosomal dominant 4 (OMIM:618129); autosomal recessive limb-girdle muscular dystrophy type 2A (OMIM:253600)
- CDH23 (cadherin related 23): Cushing disease (ORPHA:96253, frequent)
- CRPPA (CDP-L-ribitol pyrophosphorylase A): Congenital muscular dystrophy without intellectual disability (ORPHA:370980, frequent)
- DNM2 (dynamin 2): autosomal dominant centronuclear myopathy (OMIM:160150, 1/1)
- DOK7 (docking protein 7): congenital myasthenic syndrome 10 (OMIM:254300)
- DYSF (dysferlin): Miyoshi myopathy (ORPHA:45448, frequent)
- FKRP (fukutin related protein): muscular dystrophy-dystroglycanopathy type B5 (OMIM:606612, 2/2); Congenital muscular dystrophy without intellectual disability (ORPHA:370980, frequent)
- FKTN (fukutin): Congenital muscular dystrophy without intellectual disability (ORPHA:370980, frequent)
- FUS (FUS DNA/RNA binding protein): amyotrophic lateral sclerosis type 6 (OMIM:608030)
- GFPT1 (glutamine--fructose-6-phosphate transaminase 1): congenital myasthenic syndrome 12 (OMIM:610542)
- GNAS (GNAS complex locus): Cushing syndrome due to bilateral macronodular adrenocortical disease (ORPHA:189427, frequent)
- INPP5K (inositol polyphosphate-5-phosphatase K): muscular dystrophy, congenital, with cataracts and impaired intellectual development (OMIM:617404)
- KDM1A (lysine demethylase 1A): Cushing syndrome due to bilateral macronodular adrenocortical disease (ORPHA:189427, frequent)
- LMNA (lamin A/C): Emery-Dreifuss muscular dystrophy 2, autosomal dominant (OMIM:181350, 3/41); Charcot-Marie-Tooth disease type 2B1 (ORPHA:98856, occasional)
- MGME1 (mitochondrial genome maintenance exonuclease 1): mitochondrial DNA depletion syndrome 11 (OMIM:615084)
- MT-TE (mitochondrially encoded tRNA glutamic acid): Myopathy and diabetes mellitus (ORPHA:2596, very frequent)
- MTMR14 (myotubularin related protein 14): autosomal dominant centronuclear myopathy (OMIM:160150, 1/1)
- MYH7 (myosin heavy chain 7): myopathy, myosin storage, autosomal recessive (OMIM:255160, 1/3)
- NR3C1 (nuclear receptor subfamily 3 group C member 1): Cushing disease (ORPHA:96253, frequent)
- PEX6 (peroxisomal biogenesis factor 6): Autosomal recessive spinocerebellar ataxia-blindness-deafness syndrome (ORPHA:95433, frequent)
- POMT1 (protein O-mannosyltransferase 1): Congenital muscular dystrophy without intellectual disability (ORPHA:370980, frequent)
- POMT2 (protein O-mannosyltransferase 2): POMT2-related limb-girdle muscular dystrophy R14 (ORPHA:206559, frequent)
- SGCB (sarcoglycan beta): autosomal recessive limb-girdle muscular dystrophy type 2E (OMIM:604286)
- SGCD (sarcoglycan delta): autosomal recessive limb-girdle muscular dystrophy type 2F (OMIM:601287, 1/1)
- SLC12A6 (solute carrier family 12 member 6): Charcot-Marie-Tooth disease, axonal, IIa 2II (OMIM:620068, 1/1)
- SMN1 (survival of motor neuron 1, telomeric): spinal muscular atrophy, type IV (OMIM:271150); spinal muscular atrophy, type 1 (OMIM:253300)
- STIM1 (stromal interaction molecule 1): myopathy, tubular aggregate, 1 (OMIM:160565)
- SYNE1 (spectrin repeat containing nuclear envelope protein 1): Emery-Dreifuss muscular dystrophy 4, autosomal dominant (OMIM:612998)
- SYNE2 (spectrin repeat containing nuclear envelope protein 2): Emery-Dreifuss muscular dystrophy 5, autosomal dominant (OMIM:612999)
- SYT2 (synaptotagmin 2): congenital myasthenic syndrome 7 (OMIM:616040, 1/10)
- TFG (trafficking from ER to golgi regulator): hereditary motor and sensory neuropathy, Okinawa type (OMIM:604484)
- TMEM43 (transmembrane protein 43): Emery-Dreifuss muscular dystrophy 7, autosomal dominant (OMIM:614302, 2/2)
- TNNT1 (troponin T1, slow skeletal type): Amish nemaline myopathy (ORPHA:98902, frequent); nemaline myopathy 5 (OMIM:605355, 6/6)
- TNXB (tenascin XB): Ehlers-Danlos syndrome due to tenascin-X deficiency (OMIM:606408, occasional)
- TP53 (tumor protein p53): Cushing disease (ORPHA:96253, frequent)
- TRIM32 (tripartite motif containing 32): autosomal recessive limb-girdle muscular dystrophy type 2H (OMIM:254110, 2/2)
- USP48 (ubiquitin specific peptidase 48): Cushing disease (ORPHA:96253, frequent)
- USP8 (ubiquitin specific peptidase 8): Cushing disease (ORPHA:96253, frequent)
- VAPB (VAMP associated protein B and C): Autosomal dominant adult-onset proximal spinal muscular atrophy (ORPHA:209335, frequent); amyotrophic lateral sclerosis type 8 (OMIM:608627, 10/16); autosomal dominant adult-onset proximal spinal muscular atrophy (OMIM:182980, 6/8)

Further genes annotated to more specific terms (18):
HNRNPDL, FHL1, MORC2, SMN2, VMA21, TRPV4, ADSS1, REEP1, EMD, SPTLC1, ANO5, NAA60, SPG11, TCAP, NEFL, DYNC1H1, RYR1, HSPB8

Identifier: HP:0007126
Synonyms: Muscle atrophy, proximal; Proximal muscle atrophy; Proximal muscle wasting; Symmetric proximal muscular atrophy; Symmetrical, proximal limb muscle atrophy; Wasting of muscles near the body
Parent terms: is a Skeletal muscle atrophy
Child terms with annotated genes: Proximal upper limb amyotrophy (15); Proximal lower limb amyotrophy (19)
